microRNA set: vascular endothelial growth factor production (GO:0010573)
Species: Homo sapiens
Database: miEAA, GO Annotations indirect mature

microRNAs (206):
hsa-let-7a-5p, hsa-let-7b-5p, hsa-let-7c-3p, hsa-let-7c-5p, hsa-let-7d-5p, hsa-let-7e-5p, hsa-let-7f-5p, hsa-let-7g-5p, hsa-let-7i-5p, hsa-miR-1-3p, hsa-miR-106a-3p, hsa-miR-106a-5p, hsa-miR-106b-3p, hsa-miR-106b-5p, hsa-miR-107, hsa-miR-1184, hsa-miR-1236-5p, hsa-miR-124-3p, hsa-miR-125a-3p, hsa-miR-125b-5p, hsa-miR-126-5p, hsa-miR-1277-3p, hsa-miR-1292-3p, hsa-miR-1304-3p, hsa-miR-1307-3p,
hsa-miR-130a-3p, hsa-miR-1322, hsa-miR-136-5p, hsa-miR-138-1-3p, hsa-miR-138-5p, hsa-miR-142-3p, hsa-miR-142-5p, hsa-miR-143-3p, hsa-miR-145-5p, hsa-miR-146a-5p, hsa-miR-146b-5p, hsa-miR-149-5p, hsa-miR-151a-3p, hsa-miR-153-5p, hsa-miR-1537-3p, hsa-miR-155-5p, hsa-miR-17-5p, hsa-miR-186-5p, hsa-miR-187-3p, hsa-miR-18a-5p, hsa-miR-18b-5p, hsa-miR-1910-3p, hsa-miR-1915-3p, hsa-miR-192-5p, hsa-miR-199a-5p,
hsa-miR-199b-5p, hsa-miR-19a-3p, hsa-miR-200c-5p, hsa-miR-202-3p, hsa-miR-203a-3p, hsa-miR-204-5p, hsa-miR-2052, hsa-miR-20a-5p, hsa-miR-20b-5p, hsa-miR-21-5p, hsa-miR-210-3p, hsa-miR-2114-5p, hsa-miR-215-5p, hsa-miR-217-5p, hsa-miR-219a-1-3p, hsa-miR-22-3p, hsa-miR-221-5p, hsa-miR-223-3p, hsa-miR-23a-3p, hsa-miR-24-3p, hsa-miR-2682-5p, hsa-miR-26a-5p, hsa-miR-27a-3p, hsa-miR-299-5p, hsa-miR-3074-3p,
hsa-miR-3121-3p, hsa-miR-3128, hsa-miR-3160-3p, hsa-miR-329-5p, hsa-miR-331-5p, hsa-miR-335-3p, hsa-miR-335-5p, hsa-miR-338-3p, hsa-miR-33a-5p, hsa-miR-34a-5p, hsa-miR-34b-3p, hsa-miR-34b-5p, hsa-miR-34c-5p, hsa-miR-3609, hsa-miR-3619-3p, hsa-miR-365a-3p, hsa-miR-3662, hsa-miR-3668, hsa-miR-424-5p, hsa-miR-4282, hsa-miR-4284, hsa-miR-429, hsa-miR-4300, hsa-miR-433-3p, hsa-miR-4330,
hsa-miR-4418, hsa-miR-4438, hsa-miR-4458, hsa-miR-4463, hsa-miR-4464, hsa-miR-4470, hsa-miR-4487, hsa-miR-4499, hsa-miR-449c-5p, hsa-miR-4500, hsa-miR-451a, hsa-miR-452-5p, hsa-miR-4529-5p, hsa-miR-4537, hsa-miR-4638-5p, hsa-miR-4662a-5p, hsa-miR-4678, hsa-miR-4695-3p, hsa-miR-4722-3p, hsa-miR-4726-3p, hsa-miR-4735-3p, hsa-miR-4738-3p, hsa-miR-4748, hsa-miR-4753-3p, hsa-miR-4765,
hsa-miR-4768-5p, hsa-miR-4793-5p, hsa-miR-4795-3p, hsa-miR-4799-5p, hsa-miR-494-3p, hsa-miR-495-3p, hsa-miR-497-3p, hsa-miR-5089-3p, hsa-miR-509-3-5p, hsa-miR-509-5p, hsa-miR-5094, hsa-miR-510-3p, hsa-miR-515-5p, hsa-miR-5197-5p, hsa-miR-519c-3p, hsa-miR-519d-3p, hsa-miR-519d-5p, hsa-miR-519e-5p, hsa-miR-544a, hsa-miR-548ae-3p, hsa-miR-548ah-3p, hsa-miR-548ah-5p, hsa-miR-548aj-3p, hsa-miR-548am-3p, hsa-miR-548aq-3p,
hsa-miR-548at-3p, hsa-miR-548ay-3p, hsa-miR-548j-3p, hsa-miR-548x-3p, hsa-miR-558, hsa-miR-5582-3p, hsa-miR-5588-3p, hsa-miR-5591-5p, hsa-miR-5680, hsa-miR-5681b, hsa-miR-5688, hsa-miR-5692a, hsa-miR-5695, hsa-miR-570-3p, hsa-miR-576-3p, hsa-miR-589-3p, hsa-miR-6090, hsa-miR-619-5p, hsa-miR-625-3p, hsa-miR-630, hsa-miR-6504-3p, hsa-miR-6509-5p, hsa-miR-6511a-5p, hsa-miR-653-5p, hsa-miR-6726-5p,
hsa-miR-6727-3p, hsa-miR-6741-3p, hsa-miR-6747-3p, hsa-miR-6755-5p, hsa-miR-6764-5p, hsa-miR-6790-3p, hsa-miR-6806-5p, hsa-miR-6807-3p, hsa-miR-6807-5p, hsa-miR-6808-5p, hsa-miR-6809-3p, hsa-miR-6815-3p, hsa-miR-6821-3p, hsa-miR-6827-5p, hsa-miR-6833-3p, hsa-miR-6840-3p, hsa-miR-6890-3p, hsa-miR-6893-5p, hsa-miR-7151-3p, hsa-miR-7156-3p, hsa-miR-8055, hsa-miR-8077, hsa-miR-877-3p, hsa-miR-887-3p, hsa-miR-889-3p,
hsa-miR-9-5p, hsa-miR-920, hsa-miR-93-5p, hsa-miR-935, hsa-miR-940, hsa-miR-98-5p
